# DNA polymerase activity

Organism: Mus musculus
Source: Gene Ontology annotations
Aspect: molecular function
Evidence codes: EXP inferred from experiment; IEA electronic annotation; ISO sequence orthology; ISS sequence or structural similarity

Catalysis of the reaction: a 2'-deoxyribonucleoside 5'-triphosphate + DNA(n) = diphosphate + DNA(n+1).

Genes annotated directly (12):
- Dntt (deoxynucleotidyltransferase, terminal): enables, EXP PMID:23856622; EXP PMID:23968551; IEA; ISO
- Rev1 (REV1, DNA directed polymerase): enables, IEA
- Pola1 (polymerase (DNA directed), alpha 1): enables, EXP PMID:8026492; EXP PMID:8253737; ISO; IEA
- Polg (polymerase (DNA directed), gamma): enables, EXP PMID:26095671; ISS; IEA; ISO
- Poln (DNA polymerase N): enables, IEA; ISO
- Pole (polymerase (DNA directed), epsilon): enables, ISS; IEA
- Polb (polymerase (DNA directed), beta): enables, IEA; ISS
- Polm (polymerase (DNA directed), mu): enables, IEA
- Poll (polymerase (DNA directed), lambda): enables, IEA; ISS; ISO
- Polq (polymerase (DNA directed), theta): enables, EXP PMID:29058711; ISS; IEA; ISO
- Poli (polymerase (DNA directed), iota): enables, EXP PMID:15026325; IEA; ISO
- Tert (telomerase reverse transcriptase): enables, IEA; ISO

Genes annotated directly: enables, ISS; IEA; ISO (5):
Pold1 Polh Polk Primpol Rev3l

Further genes annotated to more specific terms (10):
Pola2, Tep1, Ptges3, Terf1, Polg2, Dkc1, Pold3, Pold4, Terc, Terf2

Identifier: GO:0034061
Parent terms: is a nucleotidyltransferase activity; is a catalytic activity, acting on DNA
Child terms with annotated genes: DNA-directed DNA polymerase activity (20); DNA nucleotidylexotransferase activity (1); RNA-directed DNA polymerase activity (8)
